Marfan syndrome
Drosophila melanogaster, Alliance of Genome Resources disease annotations

A connective tissue disease that is characterized by tall stature, elongated extremities, mitral valve prolapse, aortic dilatation, aortic dissection, and subluxation of the lens.

Identifier: DOID:14323
Synonyms: Marfan's syndrome; Marfans syndrome; Marfan syndrome, type I; MFS; MFS1
Parent terms: is a bone development disease; is a congenital heart disease; is a syndrome; is a aortic disease; is a eye disease; is a genetic disease; is a Multiple Abnormalities
Child terms with annotated genes: Loeys-Dietz syndrome (3); syndromic X-linked intellectual disorder Lujan-Fryns-type (1)
Evidence codes: IEA electronic annotation

Associated genes (7):
- CG31268 (uncharacterized protein): implicated via orthology, IEA based on dpy-17 (Cel)
- put (punt): implicated via orthology, IEA based on daf-4 (Cel)
- mus81 (mus81): implicated via orthology, IEA based on Mus81 (Mmu)
- Mmp2 (Matrix metalloproteinase 2): marker via orthology, IEA based on MMP14 (Hsa)
- Timp (Tissue inhibitor of metalloproteases): marker via orthology, IEA based on TIMP2 (Hsa)
- Snoo (Sno oncogene): implicated via orthology, IEA based on SKI (Hsa)
- dpp (decapentaplegic): implicated via orthology, IEA based on dbl-1 (Cel)

Further genes annotated to more specific terms (4):
- Smox (Smad on X)
- ORMDL (Orosomucoid 1-like)
- babo (baboon)
- kto (kohtalo)
